Organism: Homo sapiens
Source: ChEA3 tissue library, fibroblast
Content: genes co-expressed with the factor in samples of this tissue

Co-expressed genes (300):
PDGFRB MXRA5 ADAMTS2 FBLN2 COL16A1 SERPING1 MRC2 RAB3IL1 C1R ADGRA2 CNOT12 PTK7 LRP1 THBS2 BGN WIPF1 SBNO2 COL6A2 OLFML2B PLXND1 TNRC18 LAMB2 GAS1 FMOD NUCB1
ANGPTL2 SRC OSBPL5 PRRX1 EVC CTDSP1 DAAM2 MYO1D CTDSP2 MAPKAPK2 IQSEC1 IL1R1 COL1A1 SSC5D COL6A1 EMILIN1 SH3PXD2B COL5A1 ZNF358 DAB2IP CEBPB COL1A2 H6PD TMEM119 ADCY3
MMP2 PODN ADAM33 COL8A2 MAN2B1 SORBS3 C1S TIMP2 ARHGEF25 GLIS2 VDR KANK2 HSPG2 LAMP1 MXRA8 CD81 SKI SELENON FNDC1 HDAC7 CTSZ TWIST2 CSF1 ABL1 VASN
FBLN1 JDP2 KIRREL1 MLLT1 COL5A3 ZBTB47 TNS2 WDR81 SERPINF1 PLEKHM2 ANTXR1 COL3A1 HLA-E MYO1C SYDE1 ATP8B2 BAHCC1 ARHGEF40 RAB11FIP3 TNFSF12 SLIT3 LOXL1 BOC ISLR SPON1
KCTD11 PPP1R9B TRIM8 BCL9L CACNA1C ZCCHC24 ZNF865 NFIX FKBP10 RXRA CYS1 CIC NID1 CNTNAP1 CYP7B1 PLXNA1 NCOR2 UBXN6 DNM1 PCDHGB7 RARA C1RL TTC7A TYMP TNS1
NFATC4 CYTH3 LTBP3 C11orf96 CERCAM SFRP2 PLXNB2 FAM20C ABCA2 FOSL2 CDC42EP1 APP MARVELD1 WDTC1 GAA MTSS2 SNX9 PACS1 SLC38A10 ANO6 NAGLU CHD3 TGFB3 EML3 COL15A1
TBC1D2B RASA3 COL12A1 CHST15 PCDHGC3 ADAM12 CTIF LMCD1 ST6GALNAC6 CPXM2 MMP14 COL6A3 PLBD2 GRINA PIP5K1C MEGF6 CPZ EGFL6 ADAMTS10 RAPGEF1 KDM6B CLIP2 ERF USF2 TBC1D9B
SIRPA FBXL7 NDRG1 PCOLCE VSTM4 ARAP1 ZSWIM4 ZFAND3 PML EHBP1L1 UNC5B ECM2 TFE3 PALM2AKAP2 SERPINH1 ARHGEF11 IGFBP4 AP2A2 DLST STAT3 TPCN1 TNIP1 MAP7D1 STAT6 TGFB1
CD248 CYBRD1 PRKACA RP11-958N24.1 LRP10 RUNX1 CCN4 CD276 WIZ MGAT1 MEF2D RIN3 PKD1P1 ABR CUEDC1 PXDC1 CD99L2 ARID5A PLXNC1 CTSF FKBP9 CEBPD PNMA8B NDST1 CIMAP1B
GUCY1A1 PPP1R18 FAM20A CLSTN1 TNS3 ACVRL1 C1QTNF5 VEGFB KIF26B FBLN7 KLF13 AP2A1 BMP1 NTN1 CTSO SOD3 STUM ACE OPLAH LRRC32 LTBP2 RCN3 TESK1 PFKFB3 DENND2B
MYO9B NLGN2 GJD3 TMEM240 TNFRSF1A PTPRU CIZ1 PIEZO1 HHIPL1 RP11-1212A22.1 MAST2 COL10A1 TNC PAM CDC42BPB EMILIN2 MAP3K6 PRRX2 SDF4 SNX33 HIC1 SLC9A1 CBX7 METRNL FYN
MAN2B2 BACE1 HNRNPUL2-BSCL2 STIM1 MEGF8 DCHS1 TSPAN7 PKD1 YAP1 MBTPS1 FURIN XIRP1 JUNB RAB11FIP5 RASD1 CAVIN1 TLE5 FBRS FOXO4 DMPK HTRA1 NFATC1 EVL SLAMF8 MAN1A1

Transcription factor: AEBP1 (AE binding protein 1)
